microRNA: mmu-miR-486b-3p
Species: Mus musculus
Database: DIANA-TarBase v9

Targets supported by HITS-CLIP (128):
- Abhd3 (abhydrolase domain containing 3)
- Aco1 (aconitase 1)
- Actn4 (actinin alpha 4)
- Actr3 (ARP3 actin-related protein 3)
- Afap1l1 (actin filament associated protein 1-like 1)
- Akap6 (A kinase anchor protein 6)
- Ank (progressive ankylosis)
- Arhgap42 (Rho GTPase activating protein 42)
- Arhgef12 (Rho guanine nucleotide exchange factor 12)
- Atg2a (autophagy related 2A)
- Atosb (atos homolog B)
- Atp11a (ATPase, class VI, type 11A)
- Atp5f1b (ATP synthase F1 subunit beta)
- Bltp3b (bridge-like lipid transfer protein family member 3B)
- C9orf72 (C9orf72, member of C9orf72-SMCR8 complex)
- Calu (calumenin)
- Camk2g (calcium/calmodulin-dependent protein kinase II gamma)
- Cbl (Cbl proto-oncogene)
- Cbll1 (Cbl proto-oncogene like 1)
- Ccny (cyclin Y)
- Cct7 (chaperonin containing TCP1 subunit 7)
- Cdk2ap2 (cyclin dependent kinase 2 associated protein 2)
- Chd4 (chromodomain helicase DNA binding protein 4)
- Chd8 (chromodomain helicase DNA binding protein 8)
- Cnksr3 (Cnksr family member 3)
- Coq10a (coenzyme Q10A)
- Cpd (carboxypeptidase D)
- Cpsf3 (cleavage and polyadenylation specificity factor 3)
- Crip2 (cysteine rich protein 2)
- Dalrd3 (DALR anticodon binding domain containing 3)
- Ddx27 (DEAD box helicase 27)
- Diaph1 (diaphanous related formin 1)
- E130308A19Rik (RIKEN cDNA E130308A19 gene)
- Emc8 (ER membrane protein complex subunit 8)
- Fbxo10 (F-box protein 10)
- Flnc (filamin C, gamma)
- Frs2 (fibroblast growth factor receptor substrate 2)
- Ggnbp2 (gametogenetin binding protein 2)
- Gne (glucosamine (UDP-N-acetyl)-2-epimerase/N-acetylmannosamine kinase)
- Gorasp1 (golgi reassembly stacking protein 1)
- Grhpr (glyoxylate reductase/hydroxypyruvate reductase)
- Gtf3c3 (general transcription factor IIIC, polypeptide 3)
- Hbegf (heparin-binding EGF-like growth factor)
- Hspg2 (perlecan (heparan sulfate proteoglycan 2))
- Impdh1 (inosine monophosphate dehydrogenase 1)
- Itga3 (integrin alpha 3)
- Kdelr1 (KDEL (Lys-Asp-Glu-Leu) endoplasmic reticulum protein retention receptor 1)
- Klhl24 (kelch-like 24)
- Kmt2d (lysine (K)-specific methyltransferase 2D)
- Larp1 (La ribonucleoprotein 1, translational regulator)
- Larp4b (La ribonucleoprotein 4B)
- Lbh (limb-bud and heart)
- Lpar3 (lysophosphatidic acid receptor 3)
- Map1a (microtubule-associated protein 1 A)
- Marchf6 (membrane associated ring-CH-type finger 6)
- Med8 (mediator complex subunit 8)
- Mios (meiosis regulator for oocyte development)
- Mon2 (MON2 homolog, regulator of endosome to Golgi trafficking)
- Mylk3 (myosin light chain kinase 3)
- Myo9b (myosin IXb)
- Myom1 (myomesin 1)
- Mypn (myopalladin)
- Nadk2 (NAD kinase 2, mitochondrial)
- Ncbp2as2 (Ncbp2 antisense 2 (head to head))
- Ncln (nicalin)
- Neurl4 (neuralized E3 ubiquitin protein ligase 4)
- Nfic (nuclear factor I/C)
- Nfs1 (nitrogen fixation gene 1 (S. cerevisiae))
- Nlrx1 (NLR family member X1)
- Nmt2 (N-myristoyltransferase 2)
- Nudt19 (nudix hydrolase 19)
- Ogdh (oxoglutarate (alpha-ketoglutarate) dehydrogenase (lipoamide))
- Orai1 (ORAI calcium release-activated calcium modulator 1)
- Osbpl2 (oxysterol binding protein-like 2)
- Pcca (propionyl-Coenzyme A carboxylase, alpha polypeptide)
- Pcgf3 (polycomb group ring finger 3)
- Phf10 (PHD finger protein 10)
- Plec (plectin)
- Plekhm1 (pleckstrin homology and RUN domain containing M1)
- Plod1 (procollagen-lysine, 2-oxoglutarate 5-dioxygenase 1)
- Podxl (podocalyxin-like)
- Polr1e (polymerase (RNA) I polypeptide E)
- Polr3f (polymerase (RNA) III (DNA directed) polypeptide F)
- Ppp1r13b (protein phosphatase 1, regulatory subunit 13B)
- Ppp1r9a (protein phosphatase 1, regulatory subunit 9A)
- Ppp4r1 (protein phosphatase 4, regulatory subunit 1)
- Prpf8 (pre-mRNA processing factor 8)
- Ptcd3 (pentatricopeptide repeat domain 3)
- Rab8b (RAB8B, member RAS oncogene family)
- Rad54l2 (RAD54 like 2 (S. cerevisiae))
- Rragd (Ras-related GTP binding D)
- Sart1 (squamous cell carcinoma antigen recognized by T cells 1)
- Sdcbp (syndecan binding protein)
- Sgk1 (serum/glucocorticoid regulated kinase 1)
- Sharpin (SHANK-associated RH domain interacting protein)
- Slc38a2 (solute carrier family 38, member 2)
- Slc39a14 (solute carrier family 39 (zinc transporter), member 14)
- Slc44a1 (solute carrier family 44, member 1)
- Slc4a3 (solute carrier family 4 (anion exchanger), member 3)
- Slc8a1 (solute carrier family 8 (sodium/calcium exchanger), member 1)
- Srebf2 (sterol regulatory element binding factor 2)
- Srp54c (signal recognition particle 54C)
- Srpk1 (serine/arginine-rich protein specific kinase 1)
- Stat6 (signal transducer and activator of transcription 6)
- Supt16 (SPT16, facilitates chromatin remodeling subunit)
- Syne1 (spectrin repeat containing, nuclear envelope 1)
- Tacc2 (transforming, acidic coiled-coil containing protein 2)
- Tbcel (tubulin folding cofactor E-like)
- Tesk1 (testis specific protein kinase 1)
- Tfe3 (transcription factor E3)
- Tln1 (talin 1)
- Tmem209 (transmembrane protein 209)
- Tmem248 (transmembrane protein 248)
- Tnpo3 (transportin 3)
- Tns1 (tensin 1)
- Trappc9 (trafficking protein particle complex 9)
- Trim35 (tripartite motif-containing 35)
- Trio (triple functional domain (PTPRF interacting))
- Uba3 (ubiquitin-like modifier activating enzyme 3)
- Ube4a (ubiquitination factor E4A)
- Ube4b (ubiquitination factor E4B)
- Usp33 (ubiquitin specific peptidase 33)
- Vps36 (vacuolar protein sorting 36)
- Wac (WW domain containing adaptor with coiled-coil)
- Wfs1 (wolframin ER transmembrane glycoprotein)
- Yod1 (YOD1 deubiquitinase)
- Zcchc24 (zinc finger, CCHC domain containing 24)
- Zfp462 (zinc finger protein 462)
